Actinobacillus lignieresii: curated Gene Ontology annotations
Source: UniProt-GOA
Evidence codes: EXP inferred from experiment; ISS sequence or structural similarity

cell outer membrane (cellular component, GO:0009279)
- ompA (Outer membrane protein A): located in, EXP PMID:8837386; located in, ISS
